Organism: Homo sapiens
Source: Harmonizome dataset TargetScan Predicted Conserved microRNA Targets
Set type: microRNA
Association: target gene-microRNA associations predicted using conserved miRNA seed sequences
Measurement: association by computational motif search

Genes (329):
GDF6 CLIC5 MIGA1 C10orf88 BRWD1 TUSC1 EHBP1 PHC3 C1QTNF3 MTBP FBH1 CERKL CYCS LCORL FANCA ASCL1 RTN1 LRP6 DAG1 CPS1 CCNYL1 ID1 LNPEP GRB2 XPR1
CLASP1 RCHY1 TOMM70 SLC30A1 TMOD1 TAF4 AXIN2 NEDD4 MSTN MEX3B ADD1 HTR7 HECA PCDH19 IL24 PDE5A AP4E1 PACRGL ACTL6A SKIDA1 RYR2 NUP153 GAREM1 PDE6D SLCO2B1
DNAJB1 PLSCR4 LZTFL1 DROSHA GNE FRMD4A TOX3 LTN1 SGCD EIF2AK3 TFB1M MBD1 CLDN22 SLC30A5 VAMP7 ARHGEF3 KLHL41 CACNA2D2 FOXA1 SYT4 DCP1A CLDN1 SYT1 MAL2 RORA
GPD2 SNX2 ADD3 PPFIA1 MAP2K4 TLE1 PPP1R8 CAPN12 EVI2A CNTD1 DNAAF9 PTER PAX8 ERI1 EAF1 STYX FIGNL2 SLC38A4 WDR5 SNX30 BIRC6 RBM26 PSPH PLK2 JADE1
TMTC1 DLAT AMOTL1 DSTYK GID4 NEK7 ATP11C UBE2B TMEM255A N4BP1 DCAF16 ACAP2 MOCS1 HMCN1 SMAD5 SSR3 EIF5B NME7 PTPN12 LRP12 RELCH FOXP2 POLR2M ZNF654 IL17RB
MPP2 IL20RA RND3 SPRED1 ARNT2 CDADC1 KANK2 TPBG AKAP3 TMEM167A BTRC MLF1 WIPF1 CORO1C PCDHAC2 PCDHAC1 PCDHA9 RCAN2 PCDHA10 PCDHA3 BRIP1 PCDHA12 PCDHA1 PCDHA8 PCDHA5
PCDHA7 PCDHA6 ETF1 PCDHA13 PCDHA4 PCDHA2 CISD3 PCDHA11 MCM6 SLC17A6 ACVR1C TCIM CSTF1 ZBTB43 XPO1 PAPPA GCC2 ERF SRPRA CDK19 RANBP9 JMJD8 HMGB3 GEMIN8 INPPL1
PPP2R5E NRXN1 C11orf58 TMEM161B ABHD2 ZC3H12B SSTR1 TRIM2 SERTAD2 C8orf44-SGK3 SGK3 AMMECR1L FAM167A CSMD1 MYCBP2 GPBP1 CTNNBIP1 TSC22D2 ANO3 TNFAIP3 EPB41L1 SNX13 BICRAL RPRD1B SNTB2
WASF3 MARCHF7 NECAB1 SPEN SPIN4 APAF1 B3GNT9 FUT4 MKRN2 KLF3 PACRG RC3H1 GRIP2 MLLT3 TXLNG ARHGAP36 ARIH2 LRRTM4 KDM6A XPO4 CCDC43 CALML4 IL1A UQCC1 CACUL1
RBM4 NFIA RFX7 KLF13 TWSG1 BTG1 MID1 ST13 CAMK2G SLC38A1 CASK STK24 STRN CSDE1 RALBP1 SCN2A UTY CPSF6 MAZ SORCS3 COPS8 TEC ZDHHC7 CADM3 NAB1
SIN3A SHISA2 CTNND2 RGL1 HNRNPU ZEB1 ACADL TENM3 IGDCC4 HOXC13 KLLN MTMR2 CHMP5 MTF2 SERBP1 TEAD1 ATG7 ATXN7L1 PTCH1 IRF2BP2 KCNG3 ZEB2 TRPS1 ENAH CAMK2D
FOXP1 KCMF1 SAMTOR FAT3 SEZ6L MBNL1 SGCB PEAK1 ELF3 PHF21A ARL3 NR1D2 PHACTR2 KLF12 FZD4 CLEC5A MBTPS2 TECPR2 UBL3 CPEB3 SIK2 TCF4 RTKN2 TSHZ2 USP46
DUSP3 PTGER3 PTEN AKAP11 ZNF275 DHDDS RAB3B TENM4 DSEL KDSR EXOC5 LMO4 GPCPD1 HNRNPA3 AREL1 L2HGDH CUX1 METTL8 PRTG CREBZF HIF1AN TMEM121B ZNF280B LPGAT1 ZNF470
PSD3 PLAG1 TNRC6B SMC1A

Set: hsa-miR-2054
microRNA 2054. microRNAs (miRNAs) are short (20-24 nt) non-coding RNAs that are involved in post-transcriptional regulation of gene expression in multicellular organisms by affecting both the stability and translation of mRNAs. miRNAs are transcribed by RNA polymerase II as part of capped and polyadenylated primary transcripts (pri-miRNAs) that can be either protein-coding or non-coding. The primary transcript is cleaved by the Drosha ribonuclease III enzyme to produce an approximately 70-nt stem-loop precursor miRNA (pre-miRNA), which is further cleaved by the cytoplasmic Dicer ribonuclease to generate the mature miRNA and antisense miRNA star (miRNA*) products. The mature miRNA is incorporated into a RNA-induced silencing complex (RISC), which recognizes target mRNAs through imperfect base pairing with the miRNA and most commonly results in translational inhibition or destabilization of the target mRNA. The RefSeq represents the predicted microRNA stem-loop. [provided by RefSeq, Sep 2009] (NCBI Entrez Gene Database, 100302267)
Link: http://www.targetscan.org/cgi-bin/targetscan/vert_70/targetscan.cgi?mirg=hsa-miR-2054
